AURKB (aurora kinase B)
Homo sapiens, KEA3, PTMsigDB library

Content: substrates from PTMsigDB

Substrates (100):
- AHNAK (AHNAK nucleoprotein)
- ARHGAP21 (Rho GTPase activating protein 21)
- ARHGAP23 (Rho GTPase activating protein 23)
- ATM (ATM serine/threonine kinase)
- ATXN10 (ataxin 10)
- AURKB (aurora kinase B)
- BIRC5 (baculoviral IAP repeat containing 5)
- CAVIN1 (caveolae associated protein 1)
- CBX5 (chromobox 5)
- CCDC86 (coiled-coil domain containing 86)
- CDCA2 (cell division cycle associated 2)
- CDCA5 (cell division cycle associated 5)
- CDCA8 (cell division cycle associated 8)
- CENPA (centromere protein A)
- CHMP4C (charged multivesicular body protein 4C)
- CKAP2 (cytoskeleton associated protein 2)
- COBLL1 (cordon-bleu WH2 repeat protein like 1)
- DDA1 (DET1 and DDB1 associated 1)
- DDX3X (DEAD-box helicase 3 X-linked)
- DDX3Y (DEAD-box helicase 3 Y-linked)
- DDX52 (DExD-box helicase 52)
- DEK (DEK proto-oncogene)
- DES (desmin)
- DIAPH2 (diaphanous related formin 2)
- DSN1 (DSN1 component of MIS12 kinetochore complex)
- GBF1 (golgi brefeldin A resistant guanine nucleotide exchange factor 1)
- GFAP (glial fibrillary acidic protein)
- H2BC11 (H2B clustered histone 11)
- H2BC12 (H2B clustered histone 12)
- H2BC14 (H2B clustered histone 14)
- H2BC15 (H2B clustered histone 15)
- H2BC17 (H2B clustered histone 17)
- H2BC18 (H2B clustered histone 18)
- H2BC19P (H2B clustered histone 19, pseudogene)
- H2BC20P (H2B clustered histone 20, pseudogene)
- H2BC21 (H2B clustered histone 21)
- H2BC3 (H2B clustered histone 3)
- H2BC4 (H2B clustered histone 4)
- H2BC5 (H2B clustered histone 5)
- H2BC9 (H2B clustered histone 9)
- H3-3A (H3.3 histone A)
- H3C1 (H3 clustered histone 1)
- HDAC5 (histone deacetylase 5)
- HMGN2 (high mobility group nucleosomal binding domain 2)
- HMGN5 (high mobility group nucleosome binding domain 5)
- HSP90AB1 (heat shock protein 90 alpha family class B member 1)
- INCENP (inner centromere protein)
- KIF20A (kinesin family member 20A)
- KIF23 (kinesin family member 23)
- KIF2C (kinesin family member 2C)
- KIF4A (kinesin family member 4A)
- KNL1 (kinetochore scaffold 1)
- KRT8 (keratin 8)
- LMO7 (LIM domain 7)
- MAPRE3 (microtubule associated protein RP/EB family member 3)
- MIS18A (MIS18 kinetochore protein A)
- MISP (mitotic spindle positioning)
- MKI67 (marker of proliferation Ki-67)
- MPHOSPH10 (M-phase phosphoprotein 10)
- MYBBP1A (MYB binding protein 1a)
- MYL12B (myosin light chain 12B)
- NAGK (N-acetylglucosamine kinase)
- NDC80 (NDC80 kinetochore complex component)
- NELFE (negative elongation factor complex member E)
- NINL (ninein like)
- NSUN2 (NOP2/Sun RNA methyltransferase 2)
- NUDC (nuclear distribution C, dynein complex regulator)
- NUMA1 (nuclear mitotic apparatus protein 1)
- NUSAP1 (nucleolar and spindle associated protein 1)
- PARD3 (par-3 family cell polarity regulator)
- PLEC (plectin)
- PLK1 (polo like kinase 1)
- PPHLN1 (periphilin 1)
- PRKDC (protein kinase, DNA-activated, catalytic subunit)
- PRRC2C (proline rich coiled-coil 2C)
- RACGAP1 (Rac GTPase activating protein 1)
- RASSF1 (Ras association domain family member 1)
- RB1 (RB transcriptional corepressor 1)
- RBM14 (RNA binding motif protein 14)
- RBM3 (RNA binding motif protein 3)
- RBMX (RNA binding motif protein X-linked)
- RBMXL1 (RBMX like 1)
- RIF1 (replication timing regulatory factor 1)
- RPL21 (ribosomal protein L21)
- RPL8 (ribosomal protein L8)
- RPS10 (ribosomal protein S10)
- RSL1D1 (ribosomal L1 domain containing 1)
- RUNX3 (RUNX family transcription factor 3)
- SEPTIN1 (septin 1)
- SH2D4A (SH2 domain containing 4A)
- SHCBP1 (SHC binding and spindle associated 1)
- SSH3 (slingshot protein phosphatase 3)
- SSU72 (SSU72 homolog, RNA polymerase II CTD phosphatase)
- SUPT16H (SPT16 homolog, facilitates chromatin remodeling subunit)
- TP53 (tumor protein p53)
- TP53BP1 (tumor protein p53 binding protein 1)
- UTP3 (UTP3 small subunit processome component)
- VIM (vimentin)
- WWC1 (WW and C2 domain containing 1)
- YY1 (YY1 transcription factor)
